GO term: bis(5'-adenosyl)-triphosphatase activity
Species: Caenorhabditis elegans
Database: Gene Ontology annotations
Description: Catalysis of the reaction: P(1),P(3)-bis(5'-adenosyl) triphosphate + H2O = ADP + AMP + 2 H+.
Identifier: GO:0047710
Parent terms: is a pyrophosphatase activity
Aspect: molecular function
Evidence codes: IBA biological aspect of ancestor; IEA electronic annotation; ISS sequence or structural similarity

Genes annotated directly (1):
- nft-1 (Nitrilase homolog): enables, IEA; IBA; ISS PMID:9671749
